Gene list: SNB19_CENTRAL_NERVOUS_SYSTEM
Species: Homo sapiens
Database: Harmonizome dataset CCLE Cell Line Proteomics
Description: Astrocytoma cell line (Cancer Cell Line Encyclopedia)
Link: https://depmap.org/portal/cell_line/SNB19_CENTRAL_NERVOUS_SYSTEM
Set type: cell line
Association: gene-cell line associations by differential expression of genes across cell lines
Measurement: protein expression by mass spectrometry

Genes (311):
TARBP1, KAT8, COL4A5, SDHAF4, C6orf132, TTK, AKAP6, DDX59, PEX12, PROSER1, THEM6, TDG, LARP1B, PTRHD1, SULT1A1, DEAF1, HNRNPR, EI24, PPM1H, GPBP1L1, HOXD9, GFER, CGREF1, MID1IP1, MARCKSL1,
RAP2A, SIRAL2, RAB5A, THUMPD1, ZNF106, MRPL19, BCR, MCTP2, EPPK1, SFT2D2, LDHB, ATP1A4, MNAT1, SRCIN1, COQ7, CSNK1D, MLLT3, PRDX5, ATN1, PFDN6, SARDH, USP14, DVL1, NKX2-1, CCDC97,
LTO1, SUSD5, SUPT16H, MARVELD2, PHF20L1, RGS3, COQ10B, ARPC2, NFATC2, NADK, TXNDC5, LSM3, LIN9, SAMM50, TCEAL3, CWC25, MBTPS2, SASS6, LAD1, PPFIBP1, RPS6KA6, KLHL36, RBMX2, ESCO2, PSMC6,
DDB1, ZFAND1, GNL2, ATP2B1, PEX14, TUSC1, VAMP5, MREG, RAB27B, TACC3, WDR83, MTCO2P12, BNIP1, SRPRA, ATAD2B, ZNRF2, TRERF1, POLR3D, FREM2, ALKBH7, DIS3L, EIF3G, MIER3, RAB15, GLCCI1,
IQSEC2, TCEAL5, CRIP1, ZNF496, IVL, LIN52, RHOBTB3, NECAP2, PDRG1, RWDD4, SMTN, ACBD7, MICB, DBNL, POLD3, KEAP1, AFG1L, HLA-DRA, PPIL1, SART1, UEVLD, GTF3C1, KRT73, INO80B, CABIN1,
PTPRC, SPC25, U2AF2, SYTL2, ACIN1, POLR2D, GORASP1, HMGN1, FIBP, PFKFB4, NMRAL1, ABL1, METTL17, RCL1, AGPAT1, NXT2, ZNF552, NOMO2, SEC24D, PYGB, RPRD1B, DDX39B, HMGCL, PMM2, NFE2L2,
RILP, CINP, CFAP20, PMF1-BGLAP, RNASET2, MUC4, CCDC47, RRP15, KMT5A, PTPN3, CAPZA2, HSD17B8, ASCC1, PPP2R5D, HLA-DMB, TBC1D12, PPFIBP2, SLC38A5, CBFB, METTL16, TOMM34, EIF3J, MRM2, PTBP1, MIA2,
SARS1, SENP1, TARS2, GFM1, SERPINA1, PARK7, LRP6, UBASH3B, STXBP2, SHCBP1, ELP4, CUL9, RALA, TRRAP, TRO, PPIL3, SCAMP2, LAGE3, IFI30, SLC25A44, MYC, DNAJC17, TTC14, TSLIG3B, IRS1,
VPS54, CARS1, C2CD3, CFL2, IAH1, NOC2L, TMEM87B, SSU72, YKT6, XPNPEP1, TIMELESS, KBTBD7, GSTZ1, RAE1, ANAPC11, LACTB2, MAPT, IFT38, LDHA, PDE5A, AGR3, STK17A, GRIPAP1, VAPB, PRKAB1,
DPH6, BLM, TBPL1, FBRS, SIPA1L3, BCKDHA, BCL11B, EHD4, NFKBIL1, PPP2R1A, NAGPA, HAGHL, VEGFA, TPBG, SQLE, SRF, DDAH2, NXT1, HLA-B, RANGAP1, RPS2, AP2A2, BCAT2, NCK1, ZKSCAN4,
TSLIG3A, SYNE3, MATN2, CNOT3, FLI1, PPAN, PPP1R15B, REST, BCL9, DST, ILKAP, TRIO, FTO, USP10, ELOB, MAPRE3, KIF4A, KIF14, RTN4R, MANEAL, CCDC106, RBBP9, PTRH2, KLHL12, MED15,
RPP14, SLC25A1, CISD3, DENR, SKIL, CHAF1A, PREP, PTPA, IFIT3, GTF2A1, EIF3I, PUDP, TOR4A, CPNE7, ZC3H13, VPS36, PRUNE1, ADSS1, NUDCD2, LDLR, SYP, ATP12A, ESYT2, SPINT1, DAAM1,
GLB1, PAGR1, TMEM184B, EXOSC1, ADIPOR1, MAZ, ARHGAP23, MICA, ARMC9, GHDC, DGKH
